Organism: Homo sapiens
Source: Harmonizome dataset Pathway Commons Protein-Protein Interactions
Set type: interacting protein
Association: protein-protein associations from low-throughput or high-throughput protein-protein interaction data
Measurement: association by data aggregation

Genes (25):
APP, RAC2, HNF4A, SNX1, ARF1, ARL1, PLD2, DTNBP1, MAX, ITSN1, AGTRAP, MYC, SOCS2, SNX5, STAT3, RAC1, ITGB3BP, HTT, UBC, AKT1, LY6D, ARF5, CDKN2A, ARF3, ARF6

Set: ARFIP2
ADP-ribosylation factor interacting protein 2.  (NCBI Entrez Gene Database, 23647)
Link: http://www.ncbi.nlm.nih.gov/gene/23647
